abnormal plasma membrane morphology
Mus musculus (genes given as human orthologs), Harmonizome dataset MPO Gene-Phenotype Associations

any structural anomaly of the semi-permeable membrane that encloses the cytoplasm of a cell (Mammalian Phenotype Ontology, MP_0003950)

Link: http://www.informatics.jax.org/searches/Phat.cgi?id=MP:0003950
Set type: phenotype
Association: gene-phenotype associations from phenotyping studies of knockout mice
Measurement: association by various assays depending on phenotype

Genes (14):
APOE, CAV1, CAV3, CAVIN1, CAVIN2, CDK5RAP2, DMD, GAK, GLRX, MPP4, NPC1, PIGA, TJP2, UGCG
